Organism: Mus musculus
Source: Gene Ontology annotations
Aspect: biological process
Evidence codes: ISO sequence orthology

Genes annotated directly (1):
- Apobec1 (apolipoprotein B mRNA editing enzyme, catalytic polypeptide 1): involved in, ISO

GO term: positive regulation of mRNA modification
Any process that increases the rate, frequency, or extent of the covalent alteration of one or more nucleotides within an mRNA molecule to produce an mRNA molecule with a sequence that differs from that coded genetically.
Identifier: GO:0090366
Parent terms: is a regulation of mRNA modification; is a positive regulation of mRNA metabolic process
Regulates: positively regulates mRNA modification
